# ZNF525 (zinc finger protein 525)

Organism: Homo sapiens
Source: ChEA3 tissue library, skin
Content: genes co-expressed with the factor in samples of this tissue

Co-expressed genes (300):
NANOG WNK3 CECR2 RP5-1155K23.4 JARID2 TRIM71 MDN1 SALL4 LIN28A RP11-168P6.2 JADE1 SEMA6A TET1 ZNF850 STRBP DNMT3B KLKB1 FZD5 CRIPTO VASH2 LEFTY1 TUNAR ACVR2B BNIP3P9 ANKRD18CP
BEND4 CALCR PRDM14 ZNF121 ABHD12B USP44 L1TD1 LEFTY2 RP11-277E18.2 ADCY2 ZNF678 FAM169A AC124312.1 GRID2 STK26 ZNF462 NODAL CTD-2561J22.2 LIN28B SINHCAF DCP2 ZNF90 KDM6A NANOGP8 CRIP3
CRYGEP PIM2 ZNF732 CER1 CNTNAP2 DPPA4 JAKMIP2 SEPHS1 IL17RD JMJD1C MED12L CXADR N4BP2 ZFP42 SP4 TAFA4 ZNF730 CALB1 NR6A1 NAP1L3 PPP1R3B AASS TEX15 RAB17 ARID3B
QTRT1P1 GRPR RAB11FIP4 NLN BNIP3P22 RP11-240B13.2 UNC5D ZNF714 ZNF204P H1-3 SNRPN LARP7 RASL11B USP28 NANOGP2 RIT2 USP9X MATR3 PROKR1 ZNF92 FNBP1L FGF4 ADD2 ZNF724 N4BP3
ZNF626 KDM5B RIMS4 RP11-510M2.4 PLAAT5 TERF1 ZNF483 CGNL1 PIWIL2 GABRB3 PAWR OR3A2 ZNF649 KCNG3 ZNF107 GOLGA6D OGDHL VRTN HLA-DPB2 MRPL50P1 VWDE NMRK2 MTND2P14 RPL39L SPATA8
KIF1A NDUFB8P1 RP11-255A11.4 ZNF589 RP11-554D14.2 PRM1 PIPOX RP11-520B13.8 ZIC3 C13orf42 H2BC9 SYT1 ABCB10P1 RPS6P12 PHC1 HOMER1 TUBB2B MSH2 ZDHHC19 KIF5C H1-6 GDF3 RBM27 ZNF253 NFE2L3
ADCY8 PKIB H4C6 EIF4B SYT6 TDRP HSD17B4 FZD3 IQGAP2 ZNF93 IGF2BP1 H2BC6 PRKX APELA ESCO1 PREX2 ATCAY LIG3 GCNT2 PAIP2B ARFGEF3 ZNF813 G3BP1 DPEP3 PIK3C2A
IGSF21 CACNA1I GALNT17 PRKCQ ALPK3 H2BC14 PANK3 ADAMTS20 RP11-524C21.1 SCN4A AGTPBP1 KLHDC7A RP5-862P8.2 TPTEP1 CRYGB SMARCA5 ZNF398 KBTBD8 RBM46 CD24 PDE9A ATF7IP PCDHAC1 GPR63 BMPR1A
CAMKV ZNF551 H2BC5 ARFGEF1 FHIP1A PHC1P1 PLA2G3 H2BC10 ENTREP1 RP11-114H24.2 H3C11 HTR2C H1-5 SALL2 DMRTB1 PPM1B FGFR4 PAK1 H2AC8 PDZD4 CBS PIKFYVE PPP2R2B TRIM24 ZNF826P
RP11-397K18.1 POLR3G HELLS CYYR1 PSIP1 CALN1 GPBP1 STOX2 FAM220CP TSPEAR PCYT1B GLDC RP11-427P5.2 KIRREL2 TEK SYT4 UGP2 TSPAN33 YBX2 ARL5B SUPT20HL2 VSNL1 PIF1 SERINC5 DPPA2
LHFPL1 CD200 ZNF43 EPHA1 H2AC7 KLHL23 CEBPZ CHD7 ADGRV1 PODXL SET RP3-425C14.7 ZNF770 ANOS1 AK4 SLC7A3 AC104131.1 SOX14 GULP1 SLC25A3P1 DPPA5 PRKCI GABRA5 CPSF6 UNC13A
AIF1L CPNE9 LA16C-349E11.1 NUDT10 MYCLP1 RCOR2 LL0XNC01-16G2.1 SLC2A3 ZSCAN10 PGM2L1 YES1 ZNF644 OR52A1 LCK MSANTD3-TMEFF1 NUFIP2 AC027612.4 KIAA1143 MIB1 H2BC8 CCDC141 MSH6 H2BC7 SELENOI DIAPH2
